Organism: Mus musculus
Source: DIANA-TarBase v9

Targets supported by HITS-CLIP (11):
Dyrk1a Gigyf1 Lsm14b Prpf31 Prr13 Rbm14 Rbm4 Rnf145 Scd2 Sesn2 Taf5l

microRNA: mmu-miR-1960
